# decreased primordial germ cell number

Organism: Mus musculus
Source: Mouse Genome Informatics, Mammalian Phenotype annotations of single-gene genotypes

reduced number of a mesodermally-derived, most primitive undifferentiated sex cell, that originates in the allantois and migrates through the hindgut and into the gonadal ridge

Genes whose perturbation gives this phenotype (29):
- Bcl2l1 (BCL2-like 1): Bcl2l1<tm1Mam>/Bcl2l1<tm1Mam> PMID:10894153
- Bmp4 (bone morphogenetic protein 4): Bmp4<tm1Blh>/Bmp4<+> PMID:10049358; Bmp4<tm2Blh>/Bmp4<+> PMID:10049358; Bmp4<tm1.1Jlch>/Bmp4<tm1.1Jlch> PMID:16624858; 1 more
- Bmp8b (bone morphogenetic protein 8b): Bmp8b<tm1Blh>/Bmp8b<tm1Blh> PMID:10894154; Bmp8b<tm1Blh>/Bmp8b<+> PMID:10894154
- Brip1 (BRCA1 interacting protein C-terminal helicase 1): Brip1<Gt(RRI409)Byg>/Brip1<Gt(RRI409)Byg> PMID:26490168
- Cbfa2t2 (CBFA2/RUNX1 translocation partner 2): Cbfa2t2<em1Dare>/Cbfa2t2<em1Dare> PMID:27281218
- Ctdnep1 (CTD nuclear envelope phosphatase 1): Ctdnep1<tm1Ryn>/Ctdnep1<tm1Ryn> PMID:23469192; Ctdnep1<tm2Ryn>/Ctdnep1<tm2Ryn> PMID:23469192
- Cxcr4 (C-X-C motif chemokine receptor 4): Cxcr4<tm1Yzo>/Cxcr4<tm1Yzo> PMID:12900445
- Ddx4 (DEAD box helicase 4): Ddx4<tm1Tnc>/Ddx4<tm1Tnc> PMID:10766740; Ddx4<tm1Tnc>/Ddx4<+> PMID:10766740
- Faap100 (Fanconi anemia core complex associated protein 100): Faap100<em1Jzc>/Faap100<em1Jzc> PMID:37580696
- Fancb (Fanconi anemia, complementation group B): Fancb<em1Shnk>/Fancb<em1Shnk> PMID:26123487
- Fancl (Fanconi anemia, complementation group L): Fancl<gcd>/Fancl<gcd> PMID:12417526
- Kif18a (kinesin family member 18A): Kif18a<gcd2>/Kif18a<gcd2> PMID:16822657
- Kitl (kit ligand): Kitl<Sl>/Kitl<Sl-d> PMID:1170085; Kitl<Sl-pan>/Kitl<Sl-pan> PMID:7683280; Kitl<Sl-pan>/Kitl<+> PMID:7533739; 13 more
- Larp7 (La ribonucleoprotein 7, transcriptional regulator): Larp7<tm1Ymat>/Larp7<tm1Ymat> PMID:23154982
- Lin28a (lin-28 homolog A): Lin28a<tm1Egm>/Lin28a<tm1Egm> PMID:23378032
- Mad2l2 (MAD2 mitotic arrest deficient-like 2): Mad2l2<tm1Ymu>/Mad2l2<tm1Ymu> PMID:23463509; Mad2l2<repro22>/Mad2l2<repro22> PMID:24356953; Mad2l2<tm1.1Mpz>/Mad2l2<tm1.1Mpz> PMID:24009519
- Mcm9 (minichromosome maintenance 9 homologous recombination repair factor): Mcm9<Gt(XG743)Byg>/Mcm9<Gt(XG743)Byg> PMID:21987787
- Mirc5: Mirc5<tm1Jae>/Mirc5<tm1Jae> PMID:21844366
- Nanos3 (nanos C2HC-type zinc finger 3): Nanos3<tm1Ysa>/Nanos3<tm1Ysa> PMID:12947200
- Pin1 (peptidyl-prolyl cis/trans isomerase, NIMA-interacting 1): Pin1<tm1Tuc>/Pin1<tm1Tuc> PMID:12810604
- Prdm1 (PR domain containing 1, with ZNF domain): Prdm1<tm1Masu>/Prdm1<tm1Masu> PMID:15937476; Prdm1<tm1Masu>/Prdm1<+> PMID:15937476; Prdm1<tm1Rob>/Prdm1<tm1Rob> PMID:15750184; 6 more
- Rest (RE1-silencing transcription factor): Rest<tm1Ymat>/Rest<tm1Ymat> PMID:23022299
- Ror2 (receptor tyrosine kinase-like orphan receptor 2): Ror2<tm1Ymi>/Ror2<tm1Ymi> PMID:22216013; Ror2<Y324C>/Ror2<Y324C> PMID:22216013
- Smad1 (SMAD family member 1): Smad1<tm1Rob>/Smad1<tm1Rob> PMID:11566864; Smad1<tm1Sor>/Smad1<tm2Sor> PMID:15198985; Smad1<tm1Tako>/Smad1<tm1Tako> PMID:12351174
- Smad5 (SMAD family member 5): Smad5<tm1Zuk>/Smad5<tm1Zuk> PMID:11404080; Smad5<tm1Zuk>/Smad5<+> PMID:11404080
- Tial1 (Tia1 cytotoxic granule-associated RNA binding protein-like 1): Tial1<tm1Mst>/Tial1<tm1Mst> PMID:9482885
- Wnt5a (WNT family member 5A): Wnt5a<tm1Amc>/Wnt5a<tm1Amc> PMID:22216013
- Zfp296 (zinc finger protein 296): Zfp296<tm1Miya>/Zfp296<tm1Miya> PMID:28963472
- Zfx (zinc finger protein X-linked): Zfx<tm1Dcp>/Y PMID:9187153; Zfx<tm1Dcp>/Zfx<tm1Dcp> PMID:9187153

Identifier: MP:0008392
Synonyms: decreased PGC number; reduced PGC number; reduced primordial germ cell number
Parent terms: is a decreased germ cell number; is a abnormal primordial germ cell morphology
Child terms with annotated genes: absent primordial germ cells (6)
